Abnormal Long-Term Object Recognition Memory MP:0002801
Mus musculus, Enrichr library MGI Mammalian Phenotype Level 4 2024

Set type: genes associated with a phenotype
Resource: http://www.informatics.jax.org/

Genes (12):
- App (amyloid beta precursor protein)
- Atp1a3 (ATPase, Na+/K+ transporting, alpha 3 polypeptide)
- Bex3 (brain expressed X-linked 3)
- Brd7 (bromodomain containing 7)
- Ccdc88a (coiled coil domain containing 88A)
- Egr1 (early growth response 1)
- Gnai1 (G protein subunit alpha i1)
- Il6 (interleukin 6)
- Kcnh3 (potassium voltage-gated channel, subfamily H (eag-related), member 3)
- Shank3 (SH3 and multiple ankyrin repeat domains 3)
- Slc17a7 (solute carrier family 17 (sodium-dependent inorganic phosphate cotransporter), member 7)
- Zbtb20 (zinc finger and BTB domain containing 20)
